Organism: Homo sapiens
Source: KEA3, mentha library
Content: binding partners from mentha

Interacting proteins (44):
ANAPC2 ARHGEF15 BET1 CEACAM21 CPA5 EFNA1 EFNA2 EFNA4 EFNA5 EFNB2 EFNB3 EPHA7 FABP1 FGFR1 FYN FZR1 GBP5 GNAT2 GNAZ GPN3 HDAC10 HLA-DPA1 HSP90AA1 HSP90AB1 IARS2
IKBKG KLRG2 NGEF OS9 RFC4 RIPK3 RSPH14 RYK SIRAL1 SLC1A1 SRC TBC1D22A TGOLN2 TNS3 TSPAN3 TUBB TUBB2B UMPS VHL

Kinase: EPHA4 (EPH receptor A4)
